# Dacryocystitis

Organism: Homo sapiens
Source: Harmonizome dataset DisGeNET Gene-Disease Associations
Set type: disease
Association: gene-disease associations curated from genetic association studies
Measurement: genetic association by data aggregation from genome-wide association and other genetic association studies

Genes (7):
LYZ HLA-DRB1 FGFR2 FGF10 TP63 BTNL2 FGFR3

Link: https://www.disgenet.org/browser/0/1/0/C0010930
